Disease: chordoid glioma
Species: Drosophila melanogaster
Database: Alliance of Genome Resources disease annotations
Description: A high grade glioma that is characterized by the presence of epithelioid cells which express GFAP, and mucinous stroma which contains lymphoplasmacytic infiltrates.
Identifier: DOID:3774
Synonyms: chordoid glioma of 3rd ventricle; chordoid glioma of third ventricle; third ventricle chordoid glioma
Parent terms: is a brain glioma; is a cerebral ventricle cancer
Evidence codes: IEA electronic annotation

Associated genes (2):
- Pkc53E (Protein C kinase 53E): implicated via orthology, IEA based on PRKCA (Hsa)
- inaC (inactivation no afterpotential C): implicated via orthology, IEA based on PRKCA (Hsa)
